Disease: congenital nonspherocytic hemolytic anemia 10
Species: Homo sapiens
Database: Alliance of Genome Resources disease annotations
Description: A congenital nonspherocytic hemolytic anemia that has material basis in homozygous or compound heterozygous mutation in the GSR gene on chromosome 8p21.
Identifier: DOID:0051009
Synonyms: CNSHA10; Hemolytic Anemia due to Deficiency of Glutathione Reductase, in Red Cells; Hemolytic Anemia due to Glutathione Reductase Deficiency
Parent terms: is a congenital nonspherocytic hemolytic anemia
Evidence codes: IAGP association of genotype and phenotype

Associated genes (1):
- GSR (glutathione-disulfide reductase): implicated, IAGP
